Organism: Mus musculus
Source: miEAA, miRTarBase mature

microRNAs (7):
mmu-miR-214-3p, mmu-miR-3971, mmu-miR-3076-3p, mmu-miR-15a-5p, mmu-miR-331-3p, mmu-miR-761, mmu-miR-3475-3p

microRNA set: Golga2
